protein autoprocessing
Homo sapiens, Harmonizome dataset GO Biological Process Annotations 2023

Processing which a protein carries out itself. This involves actions such as the autolytic removal of residues to generate the mature form of the protein. (Gene Ontology, GO_0016540)

Link: http://amigo.geneontology.org/amigo/term/GO_0016540
Set type: biological process
Association: gene-biological process associations from curated gene annotations
Measurement: association by literature curation

Genes (19):
ASRGL1, F12, KLK6, MYRF, AFG3L2, CASP4, FAM111A, CTSL, TMPRSS2, OMA1, MYRFL, HJV, HTRA2, PIDD1, CASP1, CASP6, PCSK9, SPRTN, FXN
